# autosomal dominant distal hereditary motor neuronopathy 8

Organism: Xenopus tropicalis
Source: Alliance of Genome Resources disease annotations
Evidence codes: IEA electronic annotation

An autosomal dominant distal hereditary motor neuronopathy that is characterized by congenital, non-progressive, predominantly distal, lower limb muscle weakness and atrophy with variable severity that has material basis in heterozygous mutation in the TRPV4 gene on 12q24.11.

Associated genes (5):
- trpv4l (transient receptor potential cation channel, subfamily V, member 4 like, gene 1): implicated via orthology, IEA based on TRPV4 (Hsa)
- trpv4l.2 (transient receptor potential cation channel, subfamily V, member 4 like, gene 2): implicated via orthology, IEA based on TRPV4 (Hsa)
- trpv4 (transient receptor potential cation channel, subfamily V, member 4): implicated via orthology, IEA based on TRPV4 (Hsa)
- LOC100494817 (transient receptor potential cation channel subfamily V member 4): implicated via orthology, IEA based on TRPV4 (Hsa)
- trpv4l.3 (transient receptor potential cation channel, subfamily V, member 4 like, gene 3): implicated via orthology, IEA based on TRPV4 (Hsa)

Identifier: DOID:0111215
Synonyms: autosomal dominant benign distal spinal muscular atrophy; autosomal dominant congenital benign spinal muscular atrophy; congenital benign spinal muscular atrophy with contractures; congenital nonprogressive distal spinal muscular atrophy; congenital nonprogressive spinal muscular atrophy; DHMN8
Parent terms: is a autosomal dominant distal hereditary motor neuronopathy
